Organism: Homo sapiens
Source: Enrichr library PFOCR Pathways 2023
Set type: genes read from a pathway figure of a published paper
Resource: https://pfocr.wikipathways.org/

Genes (10):
EGF, ELK1, FOS, GRB2, JAK1, JUN, RAF1, SOS1, SRF, STAT3

Gene set: PMC3472558 F1
Study: PMC3472558
